VAX2 (ventral anterior homeobox 2)
Homo sapiens, ChEA3 tissue library, all tissues

Content: genes co-expressed with the factor in samples of this tissue

Co-expressed genes (300):
ZNF114, RP4-775C13.1, DKKL1, LAGE3P1, FOXN4, RP11-478C6.5, ZNF602P, F8A1, RP11-262M14.2, ENOX2, KIRREL2, CEMP1, RAET1K, EBF2, RP3-388M5.8, RPS15P9, CNGB1, PURA, CHMP4C, PTMAP5, SAFB2, PABPC1P8, RP11-426L16.10, ZNF598, DHH,
LARP4P, RPL34P34, SSBP4, GAPDHP23, AC093166.1, AC006483.5, ALKAL2, ADAM3B, FNDC5, SCRIB, RP11-3J10.7, LOC100421166, RPSAP13, CTD-2587H24.1, EDA, EIF5P1, ZEB1, ZNF777, AC067945.3, ERICH6, CDR2L, ARVCF, RPL6P12, IGKV1OR2-108, CIB2,
NR2F6, SHB, AC004129.9, KRT18P40, ANKRD11, BBOF1, H2AZP3, MRPL23, RPSAP10, RPL29P30, HMX1, RP11-277B15.1, EXD1, SLC2A4RG, GIPC1, PRRG2, TMEM200B, AC025750.7, AC010900.2, EPHA8, AC098826.5, ADH5P3, BSN, TMSB10P2, MYO10,
TAF9BP1, C2CD4C, GMFB, PLGLA, BEST3, RPS12P2, CNGA3, SPINK9, CMKLR2, RFNG, ANKRD18B, NSRP1P1, C21orf58, TMEM158, LRP3, CCDC154, PPDPF, ECI1, RP3-399J4.1, H1-10, DPYSL4, FAAP100, TTLL2, AMACR, SFTA2,
RCC1L, RPL13, RP11-157L3.11, RPL26P19, RP11-434D12.1, RP5-837I24.5, TLCD1, BOLL, TOP1, MTND4LP1, RPSAP2, YIF1A, HES4, CBX1, MTA1, NEIL2, BCAR1, CSNK1E, COMTD1, PTMS, ADRA2C, PDAP1, BARHL2, EGLN2, TMUB1,
RP11-299L17.1, SNRPCP13, SEMA3F, KMT2B, HYI, TYRO3, ZNF618, GJD3, TUBB4BP3, AC083863.5, PTPN20, TAC3, FOXK2, AGAP3, UPF3AP3, EN2, PMFBP1, DDRGK1, RP11-1099M24.8, MAML1, HDAC7, GLB1L2, SHBG, FBRSL1, WDR81,
RPS2P35, INO80B-WBP1, CTC-479C5.11, WWC1, PRR12, RP11-1079K10.1, SFT2D3, BRPF3, ZNF20, COL25A1, HSD11B1L, RPUSD1, INAFM1, RACK1, ATMIN, RP1-159A19.3, C11orf24, KLHDC8B, U47924.6, RAD51L3-RFFL, DGKG, CLYBL, NAT14, RPS27P14, HMGN2P46,
DVL3, UBE2M, TDRP, RP11-123M21.2, RP11-254G11.1, B4GALT2, AC005042.2, AP000797.1, CGREF1, BEND7, COX20P2, TRAIP, RPL7P9, KMT5C, CXXC5, AHCYL1, FAM50A, GALK2, DUS1L, ZNF768, PCDHB16, SENP3, NT5DC2, SRPK2P1, CARM1,
MOCS2, NDUFAF8, CACNA2D3, ATP6V0C, FABP5P2, ZNF703, HS6ST1, CENPS, RPS24P13, PROSER2, MARK4, RPL7AP25, RP11-263K4.1, PODXL2, MTCL2, HIRIP3, TUSC2, PEX5, FNDC10, RP11-382N13.1, NKAIN4, MYO16, SLX9, MTSS2, CAMKV,
CYP2W1, TPT1P2, CKS1BP3, RP11-62H7.2, TTC9B, HOXC13, GTF3C1, CHCHD10, GPN2, AK4P4, AC105052.1, AP1S1, PPP1R14B, ZNF205, H2AX, AC009299.5, MASP1, C8orf58, FGF23, SF3A2, RP11-573G6.2, RPL38P1, RPS7P5, SZRD1, RPL21P24,
FAHD2P1, S100A13, GPR153, ZNF775, AC133141.1, TERF1P4, RP11-458F8.3, MLLT1, C10orf55, BTBD7, DAB2IP, SMPD4, TBX1, CALM2P4, RP11-193E15.4, RPL7A, USP43, CENPB, NISCH, RPL10AP3, RPL23AP71, CUEDC1, TBC1D9B, CMTM4, SKIC2,
TFIP11, KDELR1, AGPAT1, UBE2Q1, MTCO1P28, TMEM169, LSM14B, FBXL19, AC068724.1, FAM171A2, RTF1, MBOAT2, MAZ, MRPS10P1, THAP4, AKT1S1, MPND, FAM229A, ERC2, SAMD11, WNT5B, C12orf75, TNPO2, DVL1, CELSR2
